ammonium excretion
Macaca mulatta, Gene Ontology annotations

The elimination of ammonium ions from an excretory cell.

Identifier: GO:0140734
Parent terms: is a excretion
Aspect: biological process
Evidence codes: IEA electronic annotation

Genes annotated directly (1):
- RHCG (Rh family C glycoprotein): involved in, IEA
